GO term: ATP binding
Organism: Bos taurus
Source: Gene Ontology annotations
Aspect: molecular function
Evidence codes: IBA biological aspect of ancestor; IDA direct assay; IEA electronic annotation; ISS sequence or structural similarity
Binding to ATP, adenosine 5'-triphosphate, a universally important coenzyme and enzyme regulator.
Identifier: GO:0005524
Synonyms: Mg-ATP binding; MgATP binding
Parent terms: is a adenyl ribonucleotide binding; is a purine ribonucleoside triphosphate binding; is a anion binding

Genes annotated directly (12):
- CAPRIN1 (cell cycle associated protein 1): enables, ISS; IEA
- DHX36 (DEAH-box helicase 36): enables, IDA PMID:29899445; IEA
- P2RY1 (purinergic receptor P2Y1): enables, ISS; IBA; IEA
- SRR (serine racemase): enables, IEA; ISS; IBA
- PGK1 (phosphoglycerate kinase 1): enables, IBA
- TNNI3 (troponin I3, cardiac type): enables, IDA PMID:2933134
- RTEL1 (regulator of telomere elongation helicase 1): enables, IEA; ISS; IBA
- HSP90AA1 (heat shock protein 90 alpha family class A member 1): enables, IEA; ISS; IBA
- SARS2 (seryl-tRNA synthetase 2, mitochondrial): enables, IDA PMID:10764807; IEA
- ABCA4 (ATP binding cassette subfamily A member 4): enables, IDA PMID:9092582; IEA
- MSH2 (mutS homolog 2): contributes to, IEA | enables, IEA
- PAPOLA (poly(A) polymerase alpha): enables, IDA PMID:15328606

Genes annotated directly: enables, IEA; ISS (11):
- ATP2C1 (ATPase secretory pathway Ca2+ transporting 1)
- CDC123 (cell division cycle 123)
- DDX25 (DEAD-box helicase 25)
- GSS (glutathione synthetase)
- HARS1 (histidyl-tRNA synthetase 1)
- IDE (insulin degrading enzyme)
- ILK (integrin linked kinase)
- ITPR3 (inositol 1,4,5-trisphosphate receptor type 3)
- MVK (mevalonate kinase)
- PANK3 (pantothenate kinase 3)
- PRPS1 (phosphoribosyl pyrophosphate synthetase 1)

Genes annotated directly: enables, IEA (1181):
A0A3Q1LTQ4, A0A3Q1LUL4, A0A3Q1MBC6, A0A3Q1MI36, A0A3Q1MRD1, A0AAA9RZ86, A0AAA9TJD5, A0AAA9TSS4, A0AAA9TZ11, A0ABI0NJY2, A0ABI0NKS0, A0ABI0NPC8, A0ABI0NQ27, A0ABI0NQX3, A0ABI0NRL8, A0ABI0NT54, A0ABI0NTA3, A0ABI0NTM1, A0ABI0NWT2, A0ABI0NX61, A0ABI0NXN0, A0ABI0NYK2, A0ABI0P0A9, A0ABI0P0X3, A0ABI0P106,
A0ABI0P295, A0ABI0P3D9, A0ABI0P3N8, A0ABI0P4F8, A0ABI0P5Q2, A0ABI0P6T5, AACS, AAK1, AARS1, AARS2, AARSD1, ABCA1, ABCA10, ABCA12, ABCA13, ABCA14, ABCA16, ABCA2, ABCA3, ABCA5, ABCA6, ABCA7, ABCA9, ABCB1, ABCB10,
ABCB11, ABCB4, ABCB5, ABCB6, ABCB7, ABCB8, ABCB9, ABCC1, ABCC10, ABCC11, ABCC12, ABCC13, ABCC2, ABCC3, ABCC4, ABCC5, ABCC6, ABCC8, ABCC9, ABCD1, ABCD3, ABCE1, ABCF3, ABCG1, ABCG2,
ABCG4, ABCG5, ABCG8, ABL1, ABL2, ACACA, ACACB, ACOT12, ACSS1, ACVR1, ACVR1B, ACVR1C, ACVR2A, ACVR2B, ACVRL1, ADCK1, ADCY2, ADCY3, ADCY4, ADCY5, ADCY6, ADCY7, ADCY8, ADK, AFG1L,
AFG2A, AFG2B, AFG3L1, AFG3L2, AK1, AK2, AK3, AK4, AK5, AK7, AK8, AK9, AKT1, AKT2, AKT3, ALDH18A1, ALK, ALPK1, ALPK2, ALPK3, AMHR2, APAF1, ARAF, ASCC3, ASNA1,
ASS1, ATAD1, ATAD2, ATAD2B, ATAD3A, ATAD5, ATP10A, ATP10B, ATP10D, ATP11A, ATP11B, ATP11C, ATP12A, ATP13A1, ATP13A2, ATP13A3, ATP13A4, ATP13A5, ATP1A1, ATP1A2, ATP1A3, ATP1A4, ATP2A1, ATP2A2, ATP2A3,
ATP2B1, ATP2B2, ATP2B4, ATP2C2, ATP4A, ATP5F1B, ATP6V1A, ATP6V1B1, ATP6V1B2, ATP7A, ATP7B, ATP8A1, ATP8A2, ATP8B1, ATP8B2, ATP8B3, ATP8B4, ATP9A, ATP9B, ATRX, AURKA, AURKB, AURKC, AXL, BBS10,
BBS12, BCS1L, BLK, BLM, BMP2K, BMPR1A, BMPR1B, BMPR2, BMX, BRAF, BRIP1, BRSK1, BRSK2, BTAF1, BTK, BUB1, BUB1B, CAD, CAMK1, CAMK1D, CAMK1G, CAMK2A, CAMK2B, CAMK2D, CAMK2G,
CAMK4, CAMKK1, CAMKK2, CAMKV, CARD14, CARNS1, CARS1, CARS2, CASK, CCT2, CCT3, CCT4, CCT5, CCT6A, CCT6B, CCT7, CCT8, CDC42BPA, CDC42BPB, CDC42BPG, CDC7, CDK1, CDK10, CDK11, CDK12,
CDK13, CDK14, CDK15, CDK16, CDK17, CDK18, CDK19, CDK2, CDK20, CDK3, CDK4, CDK5, CDK6, CDK7, CDK8, CDK9, CDKL1, CDKL2, CDKL3, CDKL4, CDKL5, CENPE, CERK, CERKL, CFTR,
CHD1, CHD1L, CHD2, CHD3, CHD4, CHD5, CHD6, CHD7, CHD8, CHD9, CHEK1, CHEK2, CHORDC1, CHTF18, CHUK, CIITA, CILK1, CIT, CKB, CKMT2, CLK1, CLK2, CLK3, CLK4, CLP1,
CLPB, CMPK1, CNNM2, COASY, CPS1, CSF1R, CSK, CSNK1A1, CSNK1B, CSNK1D, CSNK1E, CSNK1G1, CSNK1G2, CSNK1G3, CSNK2A1, CSNK2A2, DALRD3, DAPK1, DAPK2, DAPK3, DARS1, DARS2, DCAKD, DCK, DCLK1,
DCLK2, DCLK3, DDR1, DDR2, DDX1, DDX10, DDX11, DDX17, DDX18, DDX19A, DDX19B, DDX20, DDX21, DDX23, DDX24, DDX27, DDX31, DDX39A, DDX39B, DDX3Y, DDX4, DDX41, DDX42, DDX43, DDX46,
DDX47, DDX49, DDX5, DDX50, DDX51, DDX52, DDX53, DDX54, DDX55, DDX56, DDX59, DDX6, DHX15, DHX16, DHX29, DHX30, DHX32, DHX33, DHX34, DHX35, DHX37, DHX38, DHX40, DHX57, DHX58,
DHX8, DHX9, DICER1, DLG1, DLG2, DLG3, DLG4, DLG5, DMC1, DMPK, DNAH1, DNAH11, DNAH12, DNAH14, DNAH2, DNAH3, DNAH5, DNAH6, DNAH7, DNAH8, DNAH9, DNAJA1, DNAJA2, DNAJA3, DNAJA4,
DRC11, DRC11L, DSTYK, DTYMK, DYNC1H1, DYNC2H1, DYRK1A, DYRK1B, DYRK2, DYRK3, DYRK4, EARS2, EEF2K, EGFR, EIF2AK1, EIF2AK2, EIF2AK3, EIF2AK4, EIF4A1, EIF4A2, EIF4A3, EIF4G1, EP400, EPHA1, EPHA10,
EPHA2, EPHA3, EPHA4, EPHA5, EPHA6, EPHA7, EPHA8, EPHB1, EPHB2, EPHB3, EPHB4, EPHB6, EPRS1, ERBB2, ERBB3, ERBB4, ERCC2, ERCC3, ERCC6, ERCC6L, ERCC6L2, ERN1, ERN2, F1MJ52, F1MY24,
F1N4G9, FANCM, FARS2, FARSA, FARSB, FBH1, FCSK, FER, FES, FGFR1, FGFR2, FGFR3, FGFR4, FGR, FIGN, FIGNL1, FIGNL2, FLAD1, FLT1, FLT3, FLT4, FPGS, FRK, FYN, G3MX00,
G3X861, GAK, GALK1, GALK2, GARS1, GART, GCK, GCLC, GET3, GMPS, GRK1, GRK2, GRK3, GRK4, GRK5, GRK6, GRK7, GSK3A, GSK3B, GUCY2C, GUCY2D, GUCY2F, HACL1, HARS2, HASPIN,
HCK, HELLS, HELQ, HELZ, HFM1, HIPK1, HIPK2, HIPK3, HIPK4, HK1, HK2, HK3, HKDC1, HLTF, HSPA13, HSPA14, HSPA1A, HSPA1L, HSPA2, HSPA4, HSPA4L, HSPA5, HSPA6, HSPA8, HSPA9,
HSPD1, HSPE1, HSPH1, HUNK, HYOU1, IARS1, IARS2, IFIH1, IGF1R, IGHMBP2, IKBKB, IKBKE, INO80, INSR, INSRR, IPPK, IRAK1, IRAK2, IRAK3, IRAK4, ITGAE, ITK, ITPK1, JAK1, JAK2,
JAK3, KALRN, KARS1, KATNA1, KATNAL1, KATNAL2, KDR, KHK, KIF11, KIF12, KIF13A, KIF13B, KIF14, KIF15, KIF16B, KIF17, KIF18A, KIF18B, KIF19, KIF1A, KIF1B, KIF1C, KIF20A, KIF20B, KIF21A,
KIF21B, KIF22, KIF23, KIF24, KIF25, KIF26A, KIF26B, KIF27, KIF28, KIF2A, KIF2B, KIF2C, KIF3A, KIF3B, KIF3C, KIF4A, KIF5A, KIF5B, KIF5C, KIF6, KIF7, KIF9, KIFC1, KIFC2, KIFC3,
KIT, KSR1, KSR2, LARS1, LARS2, LATS1, LATS2, LCK, LIG1, LIG3, LIMK1, LIMK2, LMTK1, LMTK2, LMTK3, LOC100138998, LOC100296627, LOC100299180, LOC100337076, LOC100337390, LOC100847574, LOC100848700, LOC101902435, LOC101905399, LOC101906567,
LOC107131247, LOC107131271, LOC107131273, LOC112441535, LOC112446470, LOC132342101, LOC505773, LOC509854, LOC515333, LOC516849, LOC520016, LOC521568, LOC523126, LOC528412, LOC536660, LOC613515, LOC618733, LONP1, LONP2, LRGUK, LRRK1, LRRK2, LYN, MAGI1, MAGI2,
MAGI3, MAK, MAP2K1, MAP2K2, MAP2K3, MAP2K4, MAP2K5, MAP2K6, MAP2K7, MAP3K1, MAP3K10, MAP3K11, MAP3K12, MAP3K13, MAP3K14, MAP3K15, MAP3K19, MAP3K2, MAP3K20, MAP3K21, MAP3K3, MAP3K4, MAP3K5, MAP3K6, MAP3K7,
MAP3K8, MAP3K9, MAP4K1, MAP4K2, MAP4K3, MAP4K4, MAP4K5, MAPK1, MAPK10, MAPK11, MAPK12, MAPK13, MAPK14, MAPK15, MAPK3, MAPK4, MAPK6, MAPK7, MAPK8, MAPK9, MAPKAPK2, MAPKAPK3, MAPKAPK5, MARK1, MARK2,
MARK3, MARK4, MARS1, MARS2, MAST1, MAST2, MAST3, MAST4, MASTL, MAT1A, MAT2A, MATK, MCCC1, MCM2, MCM3, MCM4, MCM5, MCM6, MCM7, MCM8, MCM9, MCMDC2, MDN1, MELK, MERTK,
MET, MINK1, MKKS, MKNK1, MKNK2, MLH1, MLH3, MLKL, MMAB, MOK, MORC2, MOS, MPP2, MPP3, MPP4, MSH3, MSH4, MSH5, MSH6, MST1R, MTERF4, MTHFD1, MTHFD1L, MTPAP, MTREX,
MUSK, MVD, MYH1, MYH10, MYH11, MYH13, MYH14, MYH15, MYH2, MYH3, MYH4, MYH6, MYH7, MYH7B, MYH8, MYH9, MYLK, MYLK2, MYLK3, MYLK4, MYO10, MYO16, MYO18A, MYO18B, MYO19,
MYO1A, MYO1B, MYO1C, MYO1D, MYO1E, MYO1F, MYO1G, MYO1H, MYO3A, MYO3B, MYO5A, MYO5B, MYO5C, MYO6, MYO7A, MYO7B, MYO9A, N4BP2, NADSYN1, NAIP, NARS1, NAT10, NAV2, NAV3, NEK1,
NEK10, NEK11, NEK2, NEK3, NEK4, NEK5, NEK6, NEK7, NEK8, NEK9, NIM1K, NLK, NLRC3, NLRC4, NLRC5, NLRP1, NLRP12, NLRP13, NLRP14, NLRP5, NLRP6, NLRP7, NLRP8, NLRP9, NLRX1,
NME7, NOD1, NPR1, NPR2, NRBP1, NRBP2, NSF, NTRK1, NTRK2, NTRK3, NUAK1, NUAK2, NUBP1, NUBP2, NUBPL, NVL, OLA1, ORC1, OXSR1, P2RX1, P2RX2, P2RX3, P2RX4, P2RX6, P2RX7,
PAK1, PAK2, PAK3, PAK4, PAK5, PAK6, PALS1, PALS2, PAN3, PANK1, PANK2, PANK4, PAPSS1, PAPSS2, PARS2, PBK, PC, PCCA, PDGFRA, PDGFRB, PDIK1L, PDK1, PDK2, PDK3, PDK4,
PDPK1, PEAK1, PEX1, PEX6, PFKFB1, PFKFB2, PFKFB3, PFKFB4, PFKL, PFKM, PFKP, PHKG1, PHKG2, PI4K2A, PI4K2B, PIF1, PIK3C3, PIK3R4, PIKFYVE, PIM1, PIM2, PIM3, PINK1, PIP4K2A, PIP4K2B,
PIP4K2C, PIP5K1A, PIP5K1B, PIP5K1C, PKDCC, PKMYT1, PKN1, PKN2, PKN3, PLK1, PLK2, PLK3, PLK4, PLK5, PMS1, PMS2, PMVK, PNCK, POLQ, POMK, PPIP5K2, PRAG1, PRKAA1, PRKAA2, PRKACA,
PRKACB, PRKAG2, PRKCA, PRKCB, PRKCD, PRKCE, PRKCG, PRKCH, PRKCI, PRKCQ, PRKCZ, PRKD1, PRKD2, PRKD3, PRKG1, PRKG2, PRP4K, PSKH1, PSMC1, PSMC2, PSMC3, PSMC4, PSMC5, PSMC6, PTK2,
PTK2B, PTK6, PTK7, PXK, QARS1, RAD51, RAD51B, RAD51C, RAD51D, RAD54L, RAD54L2, RAF1, RARS1, RARS2, RBKS, RECQL, RECQL4, RECQL5, RET, RFC1, RFC2, RFC4, RFC5, RHOBTB3, RIGI,
RIMKLA, RIMKLB, RIOK1, RIOK2, RIOK3, RIPK1, RIPK2, RIPK3, RIPK4, RNASEL, RNGTT, ROCK1, ROCK2, ROR1, ROR2, ROS1, RPS6KA1, RPS6KA2, RPS6KA3, RPS6KA4, RPS6KA5, RPS6KA6, RPS6KB1, RPS6KB2, RPS6KC1,
RPS6KL1, RSKR, RUNX1, RUNX2, RUNX3, RUVBL1, RUVBL2, RYK, SARS1, SBK1, SBK2, SBK3, SCYL1, SCYL2, SCYL3, SEPHS1, SGK1, SGK2, SGK3, SHPRH, SIK1, SIK2, SIK3, SKIC2, SLC12A4,
SLC22A4, SLC22A5, SLK, SMARCA1, SMARCA2, SMARCA4, SMARCA5, SMARCAD1, SMARCAL1, SMC1A, SMC1B, SMC2, SMC3, SMC4, SMCHD1, SNRK, SNRNP200, SPAST, SPEG, SPG7, SPHK1, SPHK2, SPO11, SRC, SRCAP,
SRMS, SRPK1, SRPK2, SRPK3, STARD9, STK10, STK11, STK16, STK17A, STK17B, STK24, STK25, STK26, STK3, STK31, STK32A, STK32B, STK32C, STK33, STK35, STK36, STK38, STK38L, STK4, STK40,
STKLD1, STRADA, STRADB, STYK1, SUCLA2, SUCLG2, SUPV3L1, SWAP70, SYK, SYN1, SYN2, SYN3, TAOK1, TAOK2, TAOK3, TAP1, TAP2, TARS1, TARS2, TARS3, TBCK, TBK1, TCP1, TDG, TDRD12,
TDRD9, TEC, TEK, TEP1, TESK1, TESK2, TEX14, TGFBR1, TGFBR2, THG1L, TIE1, TJP1, TJP2, TJP3, TK1, TKFC, TLK1, TLK2, TNIK, TNK1, TNK2, TNNI3K, TOP1, TOP2A, TOP2B,
TOR1A, TOR1B, TOR2A, TOR3A, TOR4A, TP53RK, TPK1, TRANK1, TRIB1, TRIB3, TRIO, TRIP13, TRIT1, TRPM4, TRPM6, TRPM7, TSSK1, TSSK2, TSSK3, TSSK4, TSSK5, TSSK6, TTBK1, TTBK2, TTF2,
TTK, TTLL9, TWF2, TWNK, TXK, TYK2, TYRO3, UBA2, UBA3, UBE2A, UBE2D1, UBE2D3, UBE2D4, UBE2E1, UBE2E2, UBE2G1, UBE2I, UBE2R2, UBE2U, UCK1, UCK2, UCKL1, UHMK1, ULK1, ULK2,
ULK3, ULK4, UPF1, VARS1, VARS2, VCP, VPS4A, VPS4B, VRK1, VRK2, VRK3, VWA8, WARS1, WARS2, WEE1, WEE2, WNK1, WNK2, WNK3, WNK4, WRN, WRNIP1, XRCC2, XRCC3, YARS1,
YARS2, YES1, YME1L1, YTHDC2, ZAP70, ZRANB3

Genes annotated directly: enables, IEA; IBA (14):
- ABCD2 (ATP binding cassette subfamily D member 2)
- ABCD4 (ATP binding cassette subfamily D member 4)
- ABCF1 (ATP binding cassette subfamily F member 1)
- ABCF2 (ATP binding cassette subfamily F member 2)
- AK6 (adenylate kinase 6)
- ATP5F1A (ATP synthase F1 subunit alpha)
- CLPX (caseinolytic mitochondrial matrix peptidase chaperone subunit X)
- G3N2V5
- HSP90AB1 (heat shock protein 90 alpha family class B member 1)
- HSP90B1 (heat shock protein 90 beta family member 1)
- LIG4 (DNA ligase 4)
- MYO9B (myosin IXB)
- RRM1 (ribonucleotide reductase catalytic subunit M1)
- TRAP1 (TNF receptor associated protein 1)

Genes annotated directly: enables, ISS (8):
EIF2B2 PPIP5K1 NLRP3 BCKDK GUK1 PRKAG1 OAS2 NT5C2

Shown not to apply (1):
- ERP29 (endoplasmic reticulum protein 29): enables, IDA PMID:9738895
